Organism: Saccharomyces cerevisiae S288C
Source: Gene Ontology annotations
Aspect: cellular component
Evidence codes: IBA biological aspect of ancestor; IDA direct assay; IEA electronic annotation; IPI physical interaction

Genes annotated directly (8):
- CSN9 (Csn9p): part of, IBA
- HCR1: part of, IPI with RPG1, PRT1 PMID:11179233; IEA; IBA
- NIP1: part of, IPI PMID:23105002; IDA PMID:9660829; IDA PMID:9671501; IEA; 1 more
- PRT1: part of, IPI PMID:23105002; IDA PMID:9660829; IPI with TIF35 PMID:9660829; IPI with TIF34 PMID:9660829; 3 more
- RLI1 (Fe-S cluster-binding ribosome biosynthesis protein): colocalizes with, IDA PMID:15277527
- RPG1: part of, IPI PMID:23105002; IPI with NIP1 PMID:9660829; IPI with PRT1 PMID:9660829; IDA PMID:9671501; 1 more
- TIF34: part of, IPI PMID:23105002; IDA PMID:9660829; IPI with TIF35 PMID:9660829; IPI with PRT1 PMID:9660829; 2 more
- TIF35: part of, IPI PMID:23105002; IDA PMID:9660829; IPI with TIF34 PMID:9660829; IPI with PRT1 PMID:9660829; 3 more

GO term: eukaryotic translation initiation factor 3 complex
A complex of several polypeptides that plays at least two important roles in protein synthesis: First, eIF3 binds to the 40S ribosome and facilitates loading of the Met-tRNA/eIF2.GTP ternary complex to form the 43S preinitiation complex. Subsequently, eIF3 apparently assists eIF4 in recruiting mRNAs to the 43S complex. The eIF3 complex contains five conserved core subunits, and may contain several additional proteins; the non-core subunits are thought to mediate association of the complex with specific sets of mRNAs.
Identifier: GO:0005852
Synonyms: eIF-3; eIF3
Parent terms: is a protein-containing complex; part of cytoplasm
Child terms with annotated genes: eukaryotic translation initiation factor 3 complex, eIF3e (1); eukaryotic translation initiation factor 3 complex, eIF3m (2)
